# Etiocholanolone

Organism: Homo sapiens
Source: Harmonizome dataset HMDB Metabolites of Enzymes
Set type: metabolite
Association: protein-metabolite associations by manual literature curation
Measurement: association by literature curation

Genes (19):
AKR1C4, UGT1A1, UGT1A10, UGT1A3, UGT1A4, UGT1A5, UGT1A6, UGT1A7, UGT1A8, UGT1A9, UGT2A1, UGT2A3, UGT2B10, UGT2B11, UGT2B15, UGT2B17, UGT2B28, UGT2B4, UGT2B7

Link: http://www.hmdb.ca/metabolites/HMDB00490
